GO term: smoothened binding
Species: Drosophila melanogaster
Database: Gene Ontology annotations
Description: Binding to a smoothened (smo) protein, which interacts with patched to transmit hedgehog signals.
Identifier: GO:0005119
Synonyms: smo binding
Parent terms: is a G protein-coupled receptor binding
Aspect: molecular function
Evidence codes: IBA biological aspect of ancestor; IDA direct assay; IPI physical interaction

Genes annotated directly (4):
- BBS1 (Bardet-Biedl syndrome 1): enables, IBA
- cos (costa): enables, IPI with smo PMID:14597665; IPI with smo PMID:14614827; IPI with smo PMID:22537496
- fu (fused): enables, IPI with smo PMID:21844892; IDA PMID:30541874
- ptc (patched): enables, IBA
